syndromic X-linked intellectual developmental disorder, Snijders Blok type
Drosophila melanogaster, Alliance of Genome Resources disease annotations

A syndromic X-linked intellectual disability characterized by mildly to severely impaired intellectual development with variable other features including brain abnormalities, microcephaly, hypotonia, movement disorder and/or spasticity, ventricular enlargement, hypoplasia, and behavioral problems that has material basis in heterozygous or hemizygous mutation in the DDX3X gene on Xp11. It occurs predominantly in females.

Identifier: DOID:0070777
Synonyms: DDX3X-RELATED CONDITION; DDX3X-RELATED DISORDERS; DDX3X-RELATED NEURODEVELOPMENTAL DISORDER; DDX3X-RELATED X-LINKED INTELLECTUAL DISABILITY; INTELLECTUAL DEVELOPMENTAL DISORDER, X-LINKED, SYNDROMIC, SNIJDERS BLOK TYPE; INTELLECTUAL DISABILITY, X-LINKED 102
Parent terms: is a syndromic X-linked intellectual disability
Evidence codes: IEA electronic annotation

Associated genes (1):
- bel (belle): implicated via orthology, IEA based on DDX3X (Hsa), Ddx3x (Mmu)
